MSL complex
Xenopus laevis, Gene Ontology annotations

A histone acetyltransferase complex that catalyzes the acetylation of a histone H4 lysine residue at position 16. In human, it contains the catalytic subunit MOF, and MSL1, MSL2 and MSL3.

Identifier: GO:0072487
Parent terms: is a H4 histone acetyltransferase complex
Aspect: cellular component
Evidence codes: IEA electronic annotation

Genes annotated directly: part of, IEA (4):
msl2.S, msl2.L, msl1.L, msl1.S
